# resistance to chemicals: decreased (gentamycin C1)

Organism: Saccharomyces cerevisiae S288C
Source: Saccharomyces Genome Database phenotype annotations

Genes whose perturbation gives this phenotype (17):
- SPS1 (putative serine/threonine protein kinase SPS1): null, systematic mutation set PMID:12543677
- VPS33 (tethering complex ATP-binding subunit VPS33): null, systematic mutation set PMID:12543677
- RIB1 (GTP cyclohydrolase II): null, systematic mutation set PMID:12543677
- SAC1 (phosphatidylinositol-3-phosphatase SAC1): null, systematic mutation set PMID:12543677
- VPS15 (ubiquitin-binding serine/threonine protein kinase VPS15): null, systematic mutation set PMID:12543677
- MNN9 (mannosyltransferase complex subunit MNN9): null, systematic mutation set PMID:12543677
- VPS54 (Vps54p): null, systematic mutation set PMID:12543677
- VPS16 (tethering complex subunit VPS16): null, systematic mutation set PMID:12543677
- PEP5 (tethering complex subunit PEP5): null, systematic mutation set PMID:12543677
- CAX4 (dolichyldiphosphatase): null, systematic mutation set PMID:12543677
- YDR455C: null, systematic mutation set PMID:12543677
- GCS1 (GTPase-activating protein GCS1): null, systematic mutation set PMID:12543677
- CHS1 (chitin synthase CHS1): null, systematic mutation set PMID:12543677
- VPS34 (phosphatidylinositol 3-kinase VPS34): null, systematic mutation set PMID:12543677
- ZUO1 (zuotin): null, systematic mutation set PMID:12543677
- PEP3 (tethering complex subunit PEP3): null, systematic mutation set PMID:12543677
- CHC1 (clathrin heavy chain): null, systematic mutation set PMID:12543677

Parent terms: is a resistance to chemicals: decreased
